Organism: Homo sapiens
Source: Harmonizome
Sets of proteins targeted by drugs by manual literature curation

IFNAR1, IFNAR2 (Peginterferon alfa-2b)
TTR (2,4,6-Tribromophenol; A bromophenol that is phenol substituted by bromo groups at positions 2, 4 and 6. It is commonly used as a fungicide and in the preparation of flame retardants. (Chemical Entities of Biological Interest Ontology, CHEBI_47696))
CYP2C9, PTGS1, PTGS2, SLC22A8 (Tenoxicam)
HTR6 (SGS518)
GABBR1, GABBR2 (Arbaclofen)
MB (Methylethylamine)
ALB, CYP2C19, CYP3A5, SCN5A (Oxcarbazepine; A dibenzoazepine derivative, having a carbamoyl group at the ring nitrogen, substituted with an oxo group at C-4 of the azepeine ring which is also hydrogenated at C-4 and C-5. It is a anticholinergic anticonvulsant and mood stabilizing drug, used primarily in the treatment of epilepsy. (Chemical Entities of Biological Interest Ontology, CHEBI_7824))
ADRA2A (Lofexidine)
AMD1, ODC1, SLC22A4 (Putrescine; A four-carbon alkane-alpha,omega-diamine. It is obtained by the breakdown of amino acids and is responsible for the foul odour of putrefying flesh. (Chemical Entities of Biological Interest Ontology, CHEBI_17148))
GRIA2 ((S)-ATPA; A non-proteinogenic L-alpha-amino acid that is L-alanine in which one of the methyl hydrogens is replaced by a 5-tert-butyl-3-hydroxy-isooxazol-4-yl group. (Chemical Entities of Biological Interest Ontology, CHEBI_34019))
F2R (SCH-530348)
NOS2 ((3S)-1-(1,3-BENZODIOXOL-5-YLMETHYL)-3-[4-(1H-IMIDAZOL-1-YL)PHENOXY]PIPERIDINE)
ADRB1, ADRB2 (Pirbuterol)
GSTA1, GSTA2, GSTM1, HPRT1, TPMT, XDH (Azathioprine; A thiopurine that is 6-mercaptopurine in which the mercapto hydrogen is replaced by a 1-methyl-4-nitroimidazol-5-yl group. It is a prodrug for mercaptopurine and is used as an immunosuppressant, prescribed for the treatment of inflammatory conditions and after organ transplantation and also for treatment of Crohn's didease and MS. (Chemical Entities of Biological Interest Ontology, CHEBI_2948))
NQO2 (CB1954)
CALM1, MYLK2 (Prenylamine)
CA1, CA2, CA4, SLC12A3, SLC22A6 (Chlorothiazide; 4H-1,2,4-benzothiadiazine 1,1-dioxide in which the hydrogen at position is substituted by chlorine and that at position 7 is substituted by a sulfonamide group. A diuretic, it is used for treatment of oedema and hypertension. (Chemical Entities of Biological Interest Ontology, CHEBI_3640))
MSTN (MYO-029)
HDAC8 (4-Dimethylamino-N-(6-Hydroxycarbamoyethyl)Benzamide-N-Hydroxy-7-(4-Dimethyla Minobenzoyl)Aminoheptanamide)
ABCC2, ABCC3, ABCC4, TYMS (Leucovorin)
ACE, CES1, SLC15A1, SLC15A2 (Trandolapril)
GRIA3, GSK3B, IMPA1, IMPA2 (Lithium; An alkali metal atom that has formula Li. (Chemical Entities of Biological Interest Ontology, CHEBI_30145))
TXNRD1 (PX-12)
PRSS1 (1-(2-Amidinophenyl)-3-(Phenoxyphenyl)Urea)
BCHE, CHRNA10, GRIN3A, HTR3A, SCN10A, SLC6A3 (Chloroprocaine; Procaine in which one of the hydrogens ortho- to the carboxylic acid group is substituted by chlorine. It is used as its monohydrochloride salt as a local anaesthetic, particularly for oral surgery. It has the advantage over lidocaine of constricting blood vessels, so reducing bleeding. (Chemical Entities of Biological Interest Ontology, CHEBI_3636))
FAH, ME2 (Fumarate)
AKT2, GSK3B, PKIA, PRKACA (4-(4-CHLOROPHENYL)-4-[4-(1H-PYRAZOL-4-YL)PHENYL]PIPERIDINE)
HDAC1, HDAC2, HDAC3 (MGCD-0103)
CHRM1 (NGX267)
PPARG ((9Z,11E,13S)-13-hydroxyoctadeca-9,11-dienoic acid; The 13(S)-enantiomer of HODE. (Chemical Entities of Biological Interest Ontology, CHEBI_34154))

Collection: DrugBank Drug Targets
